Organism: Homo sapiens
Source: Enrichr library lncHUB lncRNA Co-Expression
Set type: genes whose expression correlates most with the named gene across public RNA-seq samples
Resource: https://amp.pharm.mssm.edu/lnchub/

Genes (100):
- FGR (FGR proto-oncogene, Src family tyrosine kinase)
- PARVG (parvin gamma)
- LY86 (lymphocyte antigen 86)
- ITGAM (integrin subunit alpha M)
- CD180 (CD180 molecule)
- FLI1 (Fli-1 proto-oncogene, ETS transcription factor)
- TAS2R60 (taste 2 receptor member 60)
- LAT2 (linker for activation of T cells family member 2)
- DCANP1 (dendritic cell associated nuclear protein 1)
- MPEG1 (macrophage expressed 1)
- NLRC4 (NLR family CARD domain containing 4)
- SIRPB1 (signal regulatory protein beta 1)
- CD33 (CD33 molecule)
- SIRPB2 (signal regulatory protein beta 2)
- FES (FES proto-oncogene, tyrosine kinase)
- PLCB2 (phospholipase C beta 2)
- MILR1 (mast cell immunoglobulin like receptor 1)
- MYO1F (myosin IF)
- LYST (lysosomal trafficking regulator)
- DPEP2 (dipeptidase 2)
- IL17RA (interleukin 17 receptor A)
- PADI4 (peptidyl arginine deiminase 4)
- DOCK8 (dedicator of cytokinesis 8)
- FMNL1 (formin like 1)
- ARL5C (ARF like GTPase 5C)
- MS4A6A (membrane spanning 4-domains A6A)
- ZEB2 (zinc finger E-box binding homeobox 2)
- SPI1 (Spi-1 proto-oncogene)
- CD1D (CD1d molecule)
- FCN1 (ficolin 1)
- C16orf54 (chromosome 16 open reading frame 54)
- C11orf21 (chromosome 11 open reading frame 21)
- HK3 (hexokinase 3)
- MNDA (myeloid cell nuclear differentiation antigen)
- AOAH (acyloxyacyl hydrolase)
- TIFAB (TIFA inhibitor)
- DOCK2 (dedicator of cytokinesis 2)
- MEFV (MEFV innate immunity regulator, pyrin)
- RNASE2 (ribonuclease A family member 2)
- CLEC12B (C-type lectin domain family 12 member B)
- RNASE6 (ribonuclease A family member 6)
- SERPINB8 (serpin family B member 8)
- CCR2 (C-C motif chemokine receptor 2)
- IRAK3 (interleukin 1 receptor associated kinase 3)
- PIK3R5 (phosphoinositide-3-kinase regulatory subunit 5)
- NME8 (NME/NM23 family member 8)
- CR1 (complement C3b/C4b receptor 1 (Knops blood group))
- LILRA2 (leukocyte immunoglobulin like receptor A2)
- MS4A4E (membrane spanning 4-domains A4E)
- NAIP (NLR family apoptosis inhibitory protein)
- FGD2 (FYVE, RhoGEF and PH domain containing 2)
- PRAM1 (PML-RARA regulated adaptor molecule 1)
- ARRDC5 (arrestin domain containing 5)
- SRGN (serglycin)
- CD300LB (CD300 molecule like family member b)
- NLRP3 (NLR family pyrin domain containing 3)
- EVI2B (ecotropic viral integration site 2B)
- NFAM1 (NFAT activating protein with ITAM motif 1)
- LILRA1 (leukocyte immunoglobulin like receptor A1)
- BIN2 (bridging integrator 2)
- CD300LF (CD300 molecule like family member f)
- SCIMP (SLP adaptor and CSK interacting membrane protein)
- CD300C (CD300c molecule)
- SIGLEC14 (sialic acid binding Ig like lectin 14)
- LST1 (leukocyte specific transcript 1)
- ARRB2 (arrestin beta 2)
- P2RX1 (purinergic receptor P2X 1)
- GPR141 (G protein-coupled receptor 141)
- SIRPD (signal regulatory protein delta)
- ITGAL (integrin subunit alpha L)
- RGS18 (regulator of G protein signaling 18)
- NLRP12 (NLR family pyrin domain containing 12)
- TMEM170B (transmembrane protein 170B)
- PRKCB (protein kinase C beta)
- VSIR (V-set immunoregulatory receptor)
- TASL (TLR adaptor interacting with endolysosomal SLC15A4)
- RASGRP4 (RAS guanyl releasing protein 4)
- FCAR (Fc alpha receptor)
- NRROS (negative regulator of reactive oxygen species)
- CEACAM4 (CEA cell adhesion molecule 4)
- APAF1 (apoptotic peptidase activating factor 1)
- WDFY2 (WD repeat and FYVE domain containing 2)
- SIGLEC9 (sialic acid binding Ig like lectin 9)
- NCKAP1L (NCK associated protein 1 like)
- TLR8 (toll like receptor 8)
- CACNA2D4 (calcium voltage-gated channel auxiliary subunit alpha2delta 4)
- AGO4 (argonaute RISC component 4)
- CSF3R (colony stimulating factor 3 receptor)
- SAMHD1 (SAM and HD domain containing deoxynucleoside triphosphate triphosphohydrolase 1)
- TMEM71 (transmembrane protein 71)
- P2RY13 (purinergic receptor P2Y13)
- GAPT (GRB2 binding adaptor protein, transmembrane)
- C19orf38 (chromosome 19 open reading frame 38)
- CLEC12A (C-type lectin domain family 12 member A)
- CYTH4 (cytohesin 4)
- ATG16L2 (autophagy related 16 like 2)
- RNF166 (ring finger protein 166)
- PEAK3 (PEAK family member 3)
- CFP (complement factor properdin)
- ITGB2 (integrin subunit beta 2)

Set: LINC02723
